# dicarboxylic acid biosynthetic process (GO:0043650)

Organism: Danio rerio
Source: FishEnrichr library GO Biological Process 2018
Set type: genes annotated to a Gene Ontology biological process

Genes (10):
- gls2a (glutaminase 2a (liver, mitochondrial))
- glsa (glutaminase a)
- glsb (glutaminase b)
- glsl (glutaminase like)
- got1 (glutamic-oxaloacetic transaminase 1, soluble)
- got1l1 (glutamic-oxaloacetic transaminase 1 like 1)
- haao (3-hydroxyanthranilate 3,4-dioxygenase)
- mthfd1b (methylenetetrahydrofolate dehydrogenase (NADP+ dependent) 1b)
- mthfd1l (methylenetetrahydrofolate dehydrogenase (NADP+ dependent) 1 like)
- si:dkey-102c8
